WDR76
Homo sapiens, Harmonizome dataset Pathway Commons Protein-Protein Interactions

WD repeat domain 76.  (NCBI Entrez Gene Database, 79968)

Link: http://www.ncbi.nlm.nih.gov/gene/79968
Set type: interacting protein
Association: protein-protein associations from low-throughput or high-throughput protein-protein interaction data
Measurement: association by data aggregation

Genes (16):
- COP1 (COP1 E3 ubiquitin ligase)
- CUL3 (cullin 3)
- CUL4A (cullin 4A)
- CUL4B (cullin 4B)
- DDB2 (damage specific DNA binding protein 2)
- DTL (denticleless E3 ubiquitin protein ligase adapter)
- E2F4 (E2F transcription factor 4)
- GRWD1 (glutamate rich WD repeat containing 1)
- POC1B (POC1 centriolar protein B)
- RBBP5 (RB binding protein 5, histone lysine methyltransferase complex subunit)
- SKIC8 (SKI8 subunit of superkiller complex)
- SNRNP40 (small nuclear ribonucleoprotein U5 subunit 40)
- UBC (ubiquitin C)
- WDR26 (WD repeat domain 26)
- WDR5B (WD repeat domain 5B)
- WDR82 (WD repeat domain 82)
